embryonic skeletal system morphogenesis
Homo sapiens, Harmonizome dataset GO Biological Process Annotations 2025

The process in which the anatomical structures of the skeleton are generated and organized during the embryonic phase. (Gene Ontology, GO_0048704)

Link: http://amigo.geneontology.org/amigo/term/GO:0048704
Set type: biological process
Association: gene-biological process associations from curated gene annotations
Measurement: association by literature curation

Genes (34):
ALX1, COL2A1, DSCAML1, DYNC2I1, EIF4A3, FGFR2, FUZ, HOXA11, HOXA3, HOXA4, HOXA9, HOXB3, HOXB4, HOXB9, HOXC11, HOXC4, HOXC9, HOXD11, HOXD3, HOXD4, HOXD9, IRX5, MEGF8, NOG, OSR1,
OSR2, PDGFRA, SIX1, SOX11, TBX1, TFAP2A, TGFBR1, TGFBR2, TWIST1
